# MP_ABNORMAL_BASEMENT_MEMBRANE_MORPHOLOGY

Organism: Mus musculus
Source: MSigDB 2026.2.Mm, Mammalian Phenotype Ontology

anomaly in the structure, organization and/or placement of the extracellular supportive tissue adjacent to the basal surface of the epithelia, including the epithelium of muscle cells, fat cells and Schwann cells; it is comprised of type IV collagen, laminin, and sulfated proteoglycans and other components and consists of two layers, the basal lamina and the lamina reticularis

Members (42):
- Adgrg1 (adhesion G protein-coupled receptor G1)
- Adm (adrenomedullin)
- Adtrp (androgen dependent TFPI regulating protein)
- B4gat1 (beta-1,4-glucuronyltransferase 1)
- Cav2 (caveolin 2)
- Col13a1 (collagen, type XIII, alpha 1)
- Col17a1 (collagen, type XVII, alpha 1)
- Col18a1 (collagen, type XVIII, alpha 1)
- Col4a1 (collagen, type IV, alpha 1)
- Col4a3 (collagen, type IV, alpha 3)
- Crim1 (cysteine rich transmembrane BMP regulator 1)
- Crppa (CDP-L-ribitol pyrophosphorylase A)
- Ctnnal1 (catenin alpha like 1)
- Fktn (fukutin)
- Flrt3 (fibronectin leucine rich transmembrane protein 3)
- Foxc1 (forkhead box C1)
- Fras1 (Fraser extracellular matrix complex subunit 1)
- Frem2 (Fras1 related extracellular matrix protein 2)
- Gas2 (growth arrest specific 2)
- Gt(ROSA)26Sor (gene trap ROSA 26, Philippe Soriano)
- Hspg2 (perlecan (heparan sulfate proteoglycan 2))
- Ilk (integrin linked kinase)
- Itga6 (integrin alpha 6)
- Itgb8 (integrin beta 8)
- Lama2 (laminin, alpha 2)
- Lama4 (laminin, alpha 4)
- Lama5 (laminin, alpha 5)
- Lamc1 (laminin, gamma 1)
- Lamc2 (laminin, gamma 2)
- Mmp14 (matrix metallopeptidase 14 (membrane-inserted))
- Myo7a (myosin VIIA)
- Nid1 (nidogen 1)
- P4ha1 (procollagen-proline, 2-oxoglutarate 4-dioxygenase (proline 4-hydroxylase), alpha 1 polypeptide)
- Pdgfrb (platelet derived growth factor receptor, beta polypeptide)
- Plod3 (procollagen-lysine, 2-oxoglutarate 5-dioxygenase 3)
- Pomgnt1 (protein O-linked mannose beta 1,2-N-acetylglucosaminyltransferase)
- Pomgnt2 (protein O-linked mannose beta 1,4-N-acetylglucosaminyltransferase 2)
- Prelp (proline arginine-rich end leucine-rich repeat)
- Reck (reversion-inducing-cysteine-rich protein with kazal motifs)
- Rtl1 (retrotransposon Gaglike 1)
- Slc31a1 (solute carrier family 31, member 1)
- Spint1 (serine protease inhibitor, Kunitz type 1)

Exact source: MP:0004272
